mitochondrial metabolism disease
Drosophila melanogaster, Alliance of Genome Resources disease annotations

An inherited metabolic disorder that involves mitochondrial metabolism dysfunction.

Identifier: DOID:700
Synonyms: Mitochondrial Disease; mitochondrial diseases; Mitochondrial Disorder; Mitochondrial Disorders; Mitochondrial Electron Transport Chain Deficiencies; Mitochondrial Respiratory Chain Deficiencies
Parent terms: is a inherited metabolic disorder
Child terms with annotated genes: Bjornstad syndrome (1); coenzyme Q10 deficiency disease (9); deafness-dystonia-optic neuronopathy syndrome (4); combined oxidative phosphorylation deficiency (60); multiple acyl-CoA dehydrogenase deficiency (4); mitochondrial complex I deficiency (53); mitochondrial complex II deficiency (6); ethylmalonic encephalopathy (1); hypomyelinating leukodystrophy 4 (4); hypotonia-cystinuria syndrome (1); mitochondrial DNA depletion syndrome (39); multiple mitochondrial dysfunctions syndrome (11); neurodevelopmental disorder with cardiomyopathy, spasticity, and brain abnormalities (1); neonatal severe encephalopathy with lactic acidosis and brain abnormalities (1); neurodevelopmental disorder with ataxia and brain abnormalities (1); mitochondrial Parkinson's disease (2); very long chain acyl-CoA dehydrogenase deficiency (1); developmental and epileptic encephalopathy 39 (1); mitochondrial pyruvate carrier deficiency (1); HMG-CoA synthase 2 deficiency (1); Wolfram syndrome 2 (1); mitochondrial complex III deficiency (14); mitochondrial complex V (ATP synthase) deficiency (10); sensory ataxic neuropathy, dysarthria, and ophthalmoparesis (1); optic atrophy 1 (2); GRACILE syndrome (1); sarcosinemia (1); Friedreich ataxia (2); pyruvate decarboxylase deficiency (9); pyruvate carboxylase deficiency disease (1); cytochrome-c oxidase deficiency disease (50); Leber hereditary optic neuropathy (20); Mitochondrial Cytopathy (56); Succinate-Coa Ligase Deficiency (2); Encephalopathy due to Defective Mitochondrial and Peroxisomal Fission (2); carbamoyl phosphate synthetase I deficiency disease (1)
Evidence codes: IEA electronic annotation

Associated genes (46):
- sesB (stress-sensitive B): implicated, CEA (sesB<9Ed-1>) PMID:30833507; CEA (sesB<1>) PMID:24812436; CEA (P{UAS-sesB.RNAi.U}unspecified) PMID:30833507; 1 more | implicated via orthology, IEA based on ant-1.1 (Cel)
- Scox (Synthesis of cytochrome c oxidase): implicated via orthology, IEA based on sco-1 (Cel)
- CG14777 (uncharacterized protein): implicated via orthology, IEA based on SYM1 (Sce)
- mt:ATPase6 (mitochondrial ATPase subunit 6): implicated, CEA (mt:ATPase6<1>) PMID:27868454; CEA (mt:ATPase6<1>) PMID:30868108; CEA (mt:ATPase6<1>) PMID:29908326
- mt:CoI (mitochondrial Cytochrome c oxidase subunit I): implicated, CEA (mt:CoI<T300I>|P{UASp-mitoXhoI.myc}unspecified) PMID:25501370
- CG14778 (uncharacterized protein): implicated via orthology, IEA based on SYM1 (Sce)
- IleRS-m (Isoleucyl-tRNA synthetase, mitochondrial): implicated via orthology, IEA based on ISM1 (Sce)
- ATPsynbeta (ATP synthase, beta subunit): implicated via orthology, IEA based on ATP5F1B (Hsa)
- CG12355 (uncharacterized protein): implicated via orthology, IEA based on SYM1 (Sce)
- Letm1 (Leucine zipper and EF-hand containing transmembrane protein 1): implicated via orthology, IEA based on MDM38 (Sce)
- ValRS-m (Valyl-tRNA synthetase, mitochondrial): implicated via orthology, IEA based on VAS1 (Sce)
- CG32262 (uncharacterized protein): implicated via orthology, IEA based on SYM1 (Sce)
- Mccc2 (Methylcrotonoyl-CoA carboxylase 2): implicated via orthology, IEA based on MCCC2 (Hsa)
- Mtpbeta (Mitochondrial trifunctional protein beta subunit): implicated via orthology, IEA based on HADHB (Hsa)
- CIA30 (Complex I intermediate-associated protein, 30 kDa): implicated, CEA (NdufAF1<ex80>) PMID:23226344; CEA (P{GD6338}unspecified) PMID:23226344
- ND-23 (NADH dehydrogenase (ubiquinone) 23 kDa subunit): implicated via orthology, IEA based on ndus-8 (Cel)
- CG5906 (uncharacterized protein): implicated via orthology, IEA based on SYM1 (Sce)
- MetRS-m (Methionyl-tRNA synthetase, mitochondrial): implicated, CEA (MetRS-m<HV>|MetRS-m<FB>) PMID:22448145; CEA (PBac{PB}MetRS-m<c00449>) PMID:22448145
- ND-24L (NADH dehydrogenase (ubiquinone) 24 kDa subunit-like): implicated via orthology, IEA based on nduv-2 (Cel)
- ND-75 (NADH dehydrogenase (ubiquinone) 75 kDa subunit): implicated, CEA (P{GD6309}unspecified) PMID:24760769 | implicated via orthology, IEA based on nuo-5 (Cel)
- ND-24 (NADH dehydrogenase (ubiquinone) 24 kDa subunit): implicated via orthology, IEA based on nduv-2 (Cel)
- Mpv17 (Mitochondrial inner membrane protein MPV17): implicated via orthology, IEA based on SYM1 (Sce)
- PolG1 (DNA polymerase gamma subunit 1): implicated, CEA (PolG1<Y873C>) PMID:28430993; CEA (PolG1<D263A>) PMID:31337756; CEA (PolG1<Y873H>) PMID:28430993; 1 more
- CPT2 (Carnitine palmitoyltransferase 2): implicated via orthology, IEA based on CPT2 (Hsa)
- CG1662 (uncharacterized protein): implicated via orthology, IEA based on SYM1 (Sce)
- Ant2 (Adenine nucleotide translocase 2): implicated via orthology, IEA based on ant-1.1 (Cel)
- AspRS-m (Aspartyl-tRNA synthetase, mitochondrial): implicated via orthology, IEA based on DARS2 (Hsa)
- ND-51 (NADH dehydrogenase (ubiquinone) 51 kDa subunit): implicated via orthology, IEA based on nuo-1 (Cel)
- ND-51L2 (NADH dehydrogenase (ubiquinone) 51 kDa subunit-like 2): implicated via orthology, IEA based on nuo-1 (Cel)
- LeuRS-m (Leucyl-tRNA synthetase, mitochondrial): implicated via orthology, IEA based on NAM2 (Sce)
- RFeSP (Rieske iron-sulfur protein): implicated via orthology, IEA based on Uqcrfs1 (Mmu)
- tko (technical knockout): implicated, CEA (tko<25t>) PMID:25147191
- Mpcp1 (Mitochondrial phosphate carrier protein 1): implicated via orthology, IEA based on PIC2 (Sce), SLC25A3 (Hsa)
- CG33331 (uncharacterized protein): implicated via orthology, IEA based on TAM41 (Sce)
- Mpcp2 (Mitochondrial phosphate carrier protein 2): implicated via orthology, IEA based on PIC2 (Sce), SLC25A3 (Hsa)
- mt:ND2 (mitochondrial NADH-ubiquinone oxidoreductase chain 2): implicated, CEA (mt:ND2<del1>) PMID:25085991
- TrpRS-m (Tryptophanyl-tRNA synthetase, mitochondrial): implicated via orthology, IEA based on MSW1 (Sce)
- CG18528 (uncharacterized protein): implicated via orthology, IEA based on gtpbp3 (Dre)
- ValRS (Valyl-tRNA synthetase): implicated via orthology, IEA based on VAS1 (Sce)
- Tom70 (Translocase of outer membrane 70): implicated, CEA (P{GD5520}unspecified) PMID:32356556; CEA (TI{miniGAL4(2)}Tom70<miniGAL4Δ>|PBac{UAS-hTOMM70.I554F.HA}un) PMID:32356556; CEA (TI{miniGAL4(2)}Tom70<miniGAL4Δ>|PBac{UAS-hTOMM70.T607I.HA}un) PMID:32356556; 2 more | implicated via orthology, IEA based on TOMM70 (Hsa)
- Mpc1 (Mitochondrial pyruvate carrier): implicated via orthology, IEA based on MPC1 (Sce)
- ND-51L1 (NADH dehydrogenase (ubiquinone) 51 kDa subunit-like 1): implicated via orthology, IEA based on nuo-1 (Cel)
- ND-18 (NADH dehydrogenase (ubiquinone) 18 kDa subunit): implicated via orthology, IEA based on lpd-5 (Cel)
- YME1L (YME1 like ATPase): implicated via orthology, IEA based on YME1 (Sce)
- sea (scheggia): implicated, CEA (sea<Δ24>) PMID:30833507; CEA (P{UAS-sea.RNAi.U}unspecified) PMID:30833507
- plh (pasang lhamu): implicated via orthology, IEA based on SYM1 (Sce)

Further genes annotated to more specific terms (269):
140up, Acadvl, AIF, AlaRS-m, aralar1, AsnRS-m, ATP7, ATPsynC, ATPsyndelta, ATPsynepsilonL, ATPsynO, bcn92, Bcs1, bib, blw, bsf, Ccdc56, Cep89, CG10383, CG10947, CG11562, CG11679, CG11722, CG11811, CG13018,
CG13392, CG13623, CG14270, CG14450, CG14483, CG15296, CG15459, CG16935, CG1750, CG30022, CG30100, CG3021, CG30491, CG30495, CG31007, CG31008, CG31122, CG31229, CG31381, CG32281, CG32500, CG3270, CG32857, CG33502, CG34132,
CG34150, CG3719, CG3803, CG3842, CG42302, CG42376, CG43328, CG43346, CG4610, CG46459, CG4679, CG4743, CG4942, CG4957, CG5254, CG5455, CG5569, CG6893, CG7024, CG7506, CG7791, CG7950, CG8026, CG8043, CG8067,
CG8517, CG8993, CG9582, Chchd2, Ciao1, Cisd2, CLS, Coa8, Coq2, Coq4, Coq5, Coq6, Coq7, Coq8, Coq9, Cox10, Cox11, COX4, COX4L, COX5A, COX5B, COX6AL, COX6AL2, COX6B, COX7A,
cype, CysRS-m, Cyt-c1, Cyt-c1L, dare, Dic1, Dic2, Dic3, Dic4, Dna2, DNAlig3, dnk, Drip, Drp1, Echs1, Eglp1, Eglp2, Eglp4, Egm, esn, Etf-QO, Etfb, eya, Fbxl4, Fdx1,
fh, GatA, GatC, GluRS-m, Hmgs, Hsp60A, Hsp60B, Hsp60C, Hsp60D, IscU, Jheh1, Jheh2, Jheh3, l(2)37Bb, l(2)k14505, l(3)87Df, l(3)neo43, Las, levy, Lipt1, Lipt2, Lrpprc2, MagR, mEFG1, mEFTs,
mEFTu1, mldr, Mp, Mrm2, mRpL12, mRpL3, mRpL39, mRpL44, mRpL49, mRpS14, mRpS16, mRpS2, mRpS22, mRpS23, mRpS25, mRpS28, mRpS34, mRpS7, mRRF2, mst, mt:CoIII, mt:ND1, mt:ND3, mt:ND4, mt:ND4L,
mt:ND5, mt:ND6, mtDNA-helicase, muc, Mul1, Mulk, ND-13A, ND-19, ND-20, ND-20L, ND-30, ND-39, ND-42, ND-49, ND-49L, ND-ASHI, ND-B12, ND-B14, ND-B14.5B, ND-B14.7, ND-B16.6, ND-B17.2, ND-B18, ND-B22, ND-B8,
ND-MLRQ, ND-MWFE, ND-PDSW, Neb-cGP, Nfs1, NP15.6, Nubpl, Opa1, P32, p53, park, PCB, Pdha, Pdhb, Pdp, Pdss2, Pepck1, Pepck2, PheRS-m, PNPase, PolG2, PolrMT, ppl, PTPMT1, Pus1,
QIL1, qless, r, Rdh1, rho-7, RNaseZ, rnh1, RnrL, RnrS, rswl, Sardh, Scsalpha1, Scsalpha2, ScsbetaA, SdhA, Sdhaf3, SdhAL, SdhB, SdhBL, SdhC, SdhCL, SdhD, Shmt, sicily, Sod2,
sun, Surf1, Tango11, TFAM, ThrRS, Tim13, Tim8, Top3alpha, Ttc19, TyrRS-m, UQCR-11, UQCR-11L, UQCR-14, UQCR-14L, UQCR-C1, UQCR-C2, UQCR-Q, wal, wfs1
